Neutrophils, NA
Mus musculus, singleCellBase

Subtypes: Neutrophil progenitors
Papers: Selective LXR agonist DMHCA corrects retinal and bone marrow dysfunction in type 2 diabetes | Obesity Shapes Metabolism in the Tumor Microenvironment to Suppress Anti-Tumor Immunity
Tissue: NA

Markers, PMID 32641586 (2):
Ctsg, Mpo

Markers, PMID 33301708 (5):
Chil3, Hp, Itgam, Ly6c2, Msrb1
